# hepatitis B

Organism: Homo sapiens
Source: Rat Genome Database disease ontology annotations
Evidence codes: EXP inferred from experiment; HEP high-throughput expression pattern; IAGP association of genotype and phenotype; IDA direct assay; IEP expression pattern; IGI genetic interaction; IMP mutant phenotype; ISO sequence orthology

A viral hepatitis that results in inflammation located in liver, has material basis in Hepatitis B virus (Orthohepadnavirus hominoidei), which is transmitted by sexual contact, blood transfusions, or fomites like needles or syringes. The infection has symptom fever, fatigue, loss of appetite, nausea, vomiting, abdominal pain, clay-colored bowel movements, joint pain, and jaundice.

Genes annotated directly (96):
- STAT4 (signal transducer and activator of transcription 4): EXP from CTD PMID:27444301
- IFNB1 (interferon beta 1): EXP from CTD PMID:15994231
- SAMHD1 (SAM and HD domain containing deoxynucleoside triphosphate triphosphohydrolase 1): IAGP PMID:24317272
- MIR190A (microRNA 190a): EXP from CTD PMID:28545106
- HLA-DPB1 (major histocompatibility complex, class II, DP beta 1): disease progression, IAGP PMID:22496224 | severity, IAGP PMID:26197724 | susceptibility, IAGP PMID:27051043 | treatment, IAGP PMID:27083422
- MIR192 (microRNA 192): EXP from CTD PMID:28545106
- IFNGR1 (interferon gamma receptor 1): EXP from CTD; IAGP from OMIM; IAGP from ClinVar PMID:10192386
- CXCL10 (C-X-C motif chemokine ligand 10): disease progression, IAGP PMID:18325387
- TREM1 (triggering receptor expressed on myeloid cells 1): IEP PMID:27328755
- HLA-DQA1 (major histocompatibility complex, class II, DQ alpha 1): disease progression, IAGP PMID:20718347 | susceptibility, IAGP PMID:17845309; IAGP PMID:30168489
- STING1 (stimulator of interferon response cGAMP interactor 1): ISO PMID:27312012
- IL2RB (interleukin 2 receptor subunit beta): disease progression, IEP PMID:29307521
- MIR122 (microRNA 122): EXP from CTD PMID:28545106 | severity, IEP PMID:22105316
- DOCK8 (dedicator of cytokinesis 8): disease progression, IAGP PMID:32297155
- KAT2A (lysine acetyltransferase 2A): treatment, ISO PMID:23913178
- XRCC1 (X-ray repair cross complementing 1): susceptibility, IAGP PMID:23454624
- PREX2 (phosphatidylinositol-3,4,5-trisphosphate dependent Rac exchange factor 2): IEP PMID:25151370
- IL32 (interleukin 32): treatment, IMP PMID:30115930
- MYD88 (MYD88 innate immune signal transduction adaptor): IEP PMID:28370778
- IL10 (interleukin 10): treatment, IAGP PMID:27644568
- IL18 (interleukin 18): disease progression, IAGP PMID:19466545 | susceptibility, IAGP PMID:27429592
- MIR155 (microRNA 155): IEP PMID:29349567
- CCR5 (C-C motif chemokine receptor 5): disease progression, IAGP PMID:17063508 | susceptibility, IAGP PMID:27892677; IAGP PMID:29239247
- MIR204 (microRNA 204): EXP from CTD PMID:28545106
- IFNAR2 (interferon alpha and beta receptor subunit 2): EXP from CTD | susceptibility, IAGP from OMIM
- MIR365A (microRNA 365a): EXP from CTD PMID:28545106
- MIR99A (microRNA 99a): EXP from CTD PMID:28545106
- SLC10A1 (solute carrier family 10 member 1): EXP from CTD PMID:25550158
- MIR378I (microRNA 378i): EXP from CTD PMID:28545106
- HLA-DQB1 (major histocompatibility complex, class II, DQ beta 1): IAGP PMID:29979894 | treatment, IAGP PMID:29042702
- FASLG (Fas ligand): IEP PMID:12526294
- MTHFR (methylenetetrahydrofolate reductase): susceptibility, IAGP PMID:18222012
- IFNG (interferon gamma): EXP from CTD PMID:15994231
- PTEN (phosphatase and tensin homolog): exacerbates, ISO PMID:31604033
- FBXO11 (F-box protein 11): HEP PMID:29603830
- IL6 (interleukin 6): IAGP PMID:27268603
- UGT1A1 (UDP glucuronosyltransferase family 1 member A1): susceptibility, IAGP PMID:29239247
- IL27 (interleukin 27): IEP PMID:22766719; IEP PMID:26925776 | exacerbates, IEP PMID:19081304
- TLR9 (toll like receptor 9): susceptibility, IAGP PMID:25388852
- MIR100 (microRNA 100): EXP from CTD PMID:28545106
- MIR125B2 (microRNA 125b-2): EXP from CTD PMID:28545106
- CCND2 (cyclin D2): IEP PMID:33320844 | disease progression, IAGP PMID:20414251
- HLA-DPA1 (major histocompatibility complex, class II, DP alpha 1): disease progression, IAGP PMID:27051043
- EIF2AK2 (eukaryotic translation initiation factor 2 alpha kinase 2): disease progression, IMP PMID:11861827
- ZC3H12A (zinc finger CCCH-type containing 12A): treatment, IMP PMID:31926181
- TLR2 (toll like receptor 2): treatment, ISO PMID:30008718
- IL4 (interleukin 4): treatment, IAGP PMID:28051794
- UGT1A6 (UDP glucuronosyltransferase family 1 member A6): susceptibility, IAGP PMID:29239247
- MIR455 (microRNA 455): EXP from CTD PMID:28545106
- MIR378A (microRNA 378a): EXP from CTD PMID:28545106
- EFTUD2 (elongation factor Tu GTP binding domain containing 2): susceptibility, IAGP PMID:34436958
- PDCD1 (programmed cell death 1): disease progression, IAGP PMID:28667037; IDA PMID:31770816; IEP PMID:31770816 | susceptibility, IAGP PMID:29786123
- RNASEL (ribonuclease L): ISO PMID:11861827
- CCR3 (C-C motif chemokine receptor 3): IEP PMID:19185001
- IFNA2 (interferon alpha 2): EXP from CTD PMID:10836394 | treatment, IDA PMID:8509638
- MIR6881 (microRNA 6881): EXP from CTD PMID:28545106
- MPL (MPL proto-oncogene, thrombopoietin receptor): IEP PMID:23157389
- MIR885 (microRNA 885): EXP from CTD PMID:28545106
- CCL5 (C-C motif chemokine ligand 5): disease progression, IGI PMID:19017985; ISO PMID:30536991 | susceptibility, IAGP PMID:22576913; IAGP PMID:23336202
- CYP2A6 (cytochrome P450 family 2 subfamily A member 6): EXP from CTD PMID:8864187
- KLRK1 (killer cell lectin like receptor K1): treatment, ISO PMID:28318408
- FAS (Fas cell surface death receptor): IEP PMID:12526294
- CA9 (carbonic anhydrase 9): disease progression, IAGP PMID:32297155
- MIR28 (microRNA 28): EXP from CTD PMID:28545106
- MIR148A (microRNA 148a): EXP from CTD PMID:28545106
- CTNNB1 (catenin beta 1): IEP PMID:25536643
- MIR146A (microRNA 146a): ameliorates, ISO PMID:27210312
- IL21 (interleukin 21): ISO PMID:29544722
- IL2 (interleukin 2): IEP PMID:25968473
- KIR3DS1 (killer cell immunoglobulin like receptor, three Ig domains and short cytoplasmic tail 1): IAGP PMID:29149205 | susceptibility, IAGP PMID:24407110; IAGP PMID:31977279
- PLAUR (plasminogen activator, urokinase receptor): severity, IEP PMID:18691743
- MBL2 (mannose binding lectin 2): disease progression, IAGP PMID:16231358
- CCL4 (C-C motif chemokine ligand 4): IEP PMID:21914058
- IL10RB (interleukin 10 receptor subunit beta): EXP from CTD; IAGP from OMIM
- MIRLET7C (microRNA let-7c): EXP from CTD PMID:28545106
- IRF1 (interferon regulatory factor 1): disease progression, ISO PMID:11861827
- TNF (tumor necrosis factor): severity, IAGP PMID:12915457 | treatment, IAGP PMID:27644568
- AICDA (activation induced cytidine deaminase): treatment, ISO PMID:28063995
- FOXP3 (forkhead box P3): IEP PMID:21086571
- PRKCSH (PRKCSH beta subunit of glucosidase II): treatment, ISO PMID:24769044
- MIR193B (microRNA 193b): EXP from CTD PMID:28545106
- MIR365B (microRNA 365b): EXP from CTD PMID:28545106
- CTLA4 (cytotoxic T-lymphocyte associated protein 4): disease progression, IAGP PMID:15452244
- MAP4K4 (mitogen-activated protein kinase kinase kinase kinase 4): IEP PMID:21196414
- LOX (lysyl oxidase): EXP from CTD PMID:16023247
- HP (haptoglobin): EXP from CTD PMID:16597321
- IFNA1 (interferon alpha 1): EXP from CTD PMID:15504288
- CYP27B1 (cytochrome P450 family 27 subfamily B member 1): severity, IAGP PMID:22963605
- LOXL2 (lysyl oxidase like 2): EXP from CTD PMID:16023247
- PLAU (plasminogen activator, urokinase): severity, IEP PMID:18691743
- TLR3 (toll like receptor 3): disease progression, IAGP PMID:30143709 | susceptibility, IAGP PMID:22825813
- NFKBIA (NFKB inhibitor alpha): susceptibility, IAGP PMID:25223483
- VDR (vitamin D receptor): disease progression, IAGP PMID:19693091 | susceptibility, IAGP PMID:16733893
- CD68 (CD68 molecule): IEP PMID:9699943
- MIR1468 (microRNA 1468): EXP from CTD PMID:28545106
- MIR194-2 (microRNA 194-2): EXP from CTD PMID:28545106

Shown not to apply (4):
- HLA-DQA1 : no association, IAGP PMID:24510573
- IL10 : no association, IAGP PMID:27644568
- MTHFR : no association, IAGP PMID:18222012
- TNF : no association, IAGP PMID:27644568

Further genes annotated to more specific terms (42):
- TNFAIP3 (TNF alpha induced protein 3)
- NCR1 (natural cytotoxicity triggering receptor 1)
- EIF2AK3 (eukaryotic translation initiation factor 2 alpha kinase 3)
- CCN2 (cellular communication network factor 2)
- KRT18 (keratin 18)
- CXCL8 (C-X-C motif chemokine ligand 8)
- CEMIP2 (cell migration inducing hyaluronidase 2)
- IL12B (interleukin 12B)
- ITIH4 (inter-alpha-trypsin inhibitor heavy chain 4)
- LEPR (leptin receptor)
- IL33 (interleukin 33)
- KLRC1 (killer cell lectin like receptor C1)
- CD1D (CD1d molecule)
- IDO1 (indoleamine 2,3-dioxygenase 1)
- IL12A (interleukin 12A)
- CD274 (CD274 molecule)
- TGFB1 (transforming growth factor beta 1)
- ZFHX3 (zinc finger homeobox 3)
- TNFSF13B (TNF superfamily member 13b)
- TLR4 (toll like receptor 4)
- PRDM1 (PR/SET domain 1)
- CCL4L2 (C-C motif chemokine ligand 4 like 2)
- ADAR (adenosine deaminase RNA specific)
- TAP1 (transporter 1, ATP binding cassette subfamily B member)
- HLA-C (major histocompatibility complex, class I, C)
- JAK1 (Janus kinase 1)
- IFNL4 (interferon lambda 4 (gene/pseudogene))
- BIRC3 (baculoviral IAP repeat containing 3)
- APOA1 (apolipoprotein A1)
- TERT (telomerase reverse transcriptase)
- UBE2L3 (ubiquitin conjugating enzyme E2 L3)
- IFNL1 (interferon lambda 1)
- HLA-DRB1 (major histocompatibility complex, class II, DR beta 1)
- PPP1R15A (protein phosphatase 1 regulatory subunit 15A)
- STAT2 (signal transducer and activator of transcription 2)
- GPT (glutamic--pyruvic transaminase)
- IL33R (interleukin 33 receptor)
- CCL2 (C-C motif chemokine ligand 2)
- KEAP1 (kelch like ECH associated protein 1)
- CD163 (CD163 molecule)
- C2 (complement C2)
- APOE (apolipoprotein E)

Identifier: DOID:2043
Synonyms: hepatitis B infection; hepatitis B virus infection
Parent terms: is a Hepadnaviridae Infections; is a Human Viral Hepatitis
Child terms with annotated genes: Chronic Hepatitis B (72)
